myoclonic dystonia 26
Mus musculus, Alliance of Genome Resources disease annotations

A myoclonic dystonia characterized by onset of myoclonic jerks affecting the upper limbs, progressing to dystonia with predominant involvement of the craniocervical regions, and has material basis in autosomal dominant inheritance of heterozygous mutation in the KCTD17 gene on chromosome 22q12.

Identifier: DOID:0090036
Synonyms: DYT26
Parent terms: is a autosomal dominant disease; is a myoclonic dystonia
Evidence codes: IEA electronic annotation

Associated genes (1):
- Kctd17 (potassium channel tetramerisation domain containing 17): implicated via orthology, IEA based on KCTD17 (Hsa)
